Akodon toba: curated Gene Ontology annotations
Source: UniProt-GOA
Evidence codes: ISS sequence or structural similarity

mitochondrial inner membrane (cellular component, GO:0005743)
- MT-CYB (Cytochrome b): located in, ISS
